Organism: Sus scrofa
Source: Gene Ontology annotations
Aspect: molecular function
Evidence codes: IBA biological aspect of ancestor

Shown not to apply (1):
- THNSL2: enables, IBA

GO term: threonine synthase activity
Catalysis of the reaction: O-phospho-L-homoserine + H2O = L-threonine + phosphate.
Identifier: GO:0004795
Parent terms: is a carbon-oxygen lyase activity, acting on phosphates
